Organism: Caenorhabditis elegans
Source: Alliance of Genome Resources curated wild-type expression

Genes expressed here (9):
- angl-1 (Endonuclease/exonuclease/phosphatase domain-containing protein): (Nematoda Life Stage, in situ reporter) PMID:28108553
- cdc-25.4 (M-phase inducer phosphatase): (Nematoda Life Stage, in situ reporter) PMID:27770028
- csb-1 (DNA repair and recombination protein RAD54-like): (Nematoda Life Stage, RNA in situ) PMID:12095617
- egl-2 (Potassium voltage-gated channel protein eag): (Nematoda Life Stage, expression assay) PMID:32240955
- gpa-1 (Guanine nucleotide-binding protein alpha-1 subunit): (Nematoda Life Stage, in situ reporter) PMID:10192394
- nphp-1 (Nephrocystin-1-like protein): (Nematoda Life Stage, in situ reporter) PMID:15817158
- pck-1 (Phosphoenolpyruvate carboxykinase): (Nematoda Life Stage, in situ reporter) PMID:32240955
- unc-31 (Calcium-dependent secretion activator): (adult Ce, expression assay) PMID:36302635
- unc-43 (Calcium/calmodulin-dependent protein kinase II association-domain domain-containing protein;Calcium/calmodulin-dependent protein kinase type II): (Nematoda Life Stage, in situ reporter) PMID:17941711

Further genes annotated to more specific terms (8):
- cho-1 (High-affinity choline transporter 1)
- cysl-1 (Cysteine synthase 1)
- egl-17 (uncharacterized protein)
- gar-3 (Muscarinic acetylcholine receptor gar-3)
- rig-6 (Contactin rig-6)
- unc-103 (Cyclic nucleotide-binding domain-containing protein;Potassium voltage-gated channel unc-103)
- unc-17 (Vesicular acetylcholine transporter unc-17)
- unc-7 (Innexin;Innexin unc-7)

Structure: postcloacal sensillum
a bilateral pair of sensilla immediately posterior of the cloaca.
Identifier: WBbt:0005487
Parent terms: is a male-specific anatomical entity; is a sensillum
Child terms with annotated genes: PC neuron (7); postcloacal sensillum right (8); postcloacal sensillum left (8)
